microRNA set: PARG
Species: Homo sapiens
Database: miEAA, miRTarBase mature

microRNAs (6):
hsa-miR-4635, hsa-miR-4753-3p, hsa-miR-548c-3p, hsa-miR-5571-5p, hsa-miR-676-5p, hsa-miR-6809-3p
